Organism: Mus musculus
Source: Rat Genome Database disease ontology annotations
Evidence codes: IAGP association of genotype and phenotype; IMP mutant phenotype; ISO sequence orthology

Genes annotated directly (13):
- Kctd7 (potassium channel tetramerisation domain containing 7): ISO from ClinVar PMID:28492532
- Cln6 (ceroid-lipofuscinosis, neuronal 6): ISO from ClinVar PMID:21990111
- Fis1 (fission, mitochondrial 1): ISO from CTD PMID:21224254
- Tfam (transcription factor A, mitochondrial): ISO from CTD PMID:21224254
- Cln5 (ceroid-lipofuscinosis, neuronal 5): ISO from ClinVar PMID:20157158
- Ppargc1a (peroxisome proliferative activated receptor, gamma, coactivator 1 alpha): ISO from CTD PMID:21224254
- Parp1 (poly (ADP-ribose) polymerase family, member 1): ISO from CTD PMID:21224254
- Rps6kb1 (ribosomal protein S6 kinase B1): ISO from CTD PMID:21224254
- Ppt1 (palmitoyl-protein thioesterase 1): IAGP from MouseDO; IMP PMID:11717424; ISO from OMIM; 3 more
- Sirt1 (sirtuin 1): ISO from CTD PMID:21224254
- Mfn1 (mitofusin 1): ISO from CTD PMID:21224254
- Syp (synaptophysin): ISO from CTD PMID:21224254
- Gfap (glial fibrillary acidic protein): ISO from CTD PMID:21224254

Disease: neuronal ceroid lipofuscinosis 1
A neuronal ceroid lipofuscinosis that is characterized by variable age of onset of symptoms (progressive dementia, seizures, and progressive visual failure) and lipopigment pattern of granular osmiophilic deposits, and has material basis in homozygous or compound heterozygous mutation in the PPT1 gene on chromosome 1p34.
Identifier: DOID:0110721
Synonyms: CLN1; INCL; infantile neuronal ceroid lipofuscinosis (INCL); neuronal ceroid lipofuscinosis 1, infantile; neuronal ceroid lipofuscinosis 1, variable age of onset; neuronal ceroid lipofuscinosis, infantile
Parent terms: is a autosomal recessive disease; is a neuronal ceroid lipofuscinosis
